lanreotide
Homo sapiens, DrugCentral

Targets (5):
- SSTR1 (somatostatin receptor 1): pKi 6.301; gpcr
- SSTR2 (somatostatin receptor 2): agonist; mechanism of action; pKi 9.6; gpcr
- SSTR5 (somatostatin receptor 5): agonist; mechanism of action; pKi 9.3; gpcr
- SSTR4 (somatostatin receptor 4): pKi 7.18; gpcr
- SSTR3 (somatostatin receptor 3): agonist; pKi 8; gpcr
